Relations of Saccharomyces cerevisiae RPS13 in curated interaction databases, through Pathway Commons

RPS13 interacts with AMN1 (IntAct) [PMID 16429126]; BMS1 (IntAct) [PMID 16429126]; CCR4 (IntAct) [PMID 16429126]; CDC25 (IntAct) [PMID 16429126]; CDC37 (IntAct) [PMID 16429126]; DSN1 (BioGRID) [PMID 21107429]; EMG1 (IntAct) [PMID 16429126]; ESF1 (IntAct) [PMID 16429126]; FAF1 (IntAct/BioGRID) [PMID 16762320]; GBP2 (IntAct) [PMID 16429126]; GET4 (IntAct) [PMID 16429126]; HRP1 (IntAct) [PMID 16429126]; IMD3 (IntAct) [PMID 16429126]; IMP3 (IntAct) [PMID 16429126]; IMP4 (IntAct) [PMID 16429126]; KRI1 (IntAct/BioGRID) [PMID 16429126]; KRR1 (IntAct/BioGRID) [PMID 15094838, 16429126]; LTV1 (IntAct/BioGRID) [PMID 16429126, 29155690]; MRT4 (BioGRID) [PMID 19789271]; NAB2 (BioGRID) [PMID 19840948]; NOB1 (IntAct/BioGRID) [PMID 16429126]; NOC4 (IntAct/BioGRID) [PMID 12150911, 16429126, 28244370, 29361028]; NOP14 (IntAct) [PMID 16429126]; NOP56 (IntAct) [PMID 16429126]; NOP58 (IntAct/BioGRID) [PMID 12150911, 16429126].
RPS13 interacts with NOT3 (IntAct) [PMID 16429126]; ORC1 (BioGRID) [PMID 20595233]; PNO1 (IntAct) [PMID 16429126]; PRP19 (BioGRID) [PMID 11804584]; PWP2 (IntAct/BioGRID) [PMID 12150911, 16429126]; RAI1 (IntAct/BioGRID) [PMID 12612077, 16429126]; RCL1 (IntAct) [PMID 16429126]; RGP1 (IntAct) [PMID 16429126]; RIC1 (IntAct) [PMID 16429126]; RPF2 (IntAct/BioGRID) [PMID 21926967]; RPL10 (IntAct) [PMID 16429126]; RPL13A (IntAct) [PMID 16429126]; RPL18A (IntAct) [PMID 16429126]; RPL27A (IntAct) [PMID 16429126]; RPL28 (IntAct) [PMID 16429126]; RPL3 (IntAct) [PMID 16429126]; RPL30 (IntAct) [PMID 16429126]; RPL36A (IntAct) [PMID 16429126]; RPL7A (IntAct) [PMID 16429126]; RPN1 (BioGRID) [PMID 18757749]; RPS17A (IntAct) [PMID 16429126]; RPS17B (IntAct) [PMID 16429126]; RPS20 (IntAct) [PMID 16429126]; RPS3 (IntAct) [PMID 16429126]; RPS5 (IntAct) [PMID 16429126].
RPS13 interacts with RRP12 (IntAct) [PMID 16429126]; RRP9 (IntAct/BioGRID) [PMID 12150911, 16429126]; SEN1 (BioGRID) [PMID 22028667]; SSA1 (IntAct/BioGRID) [PMID 16429126, 26217697]; SSA2 (IntAct) [PMID 19536198]; TIF1 (IntAct) [PMID 16429126]; TOM1 (BioGRID) [PMID 27552055]; TSR1 (IntAct/BioGRID) [PMID 16429126]; URB1 (BioGRID) [PMID 15226434]; UTP15 (IntAct) [PMID 16429126]; UTP18 (IntAct) [PMID 16429126]; UTP20 (IntAct) [PMID 16429126]; UTP4 (IntAct) [PMID 16429126]; UTP6 (IntAct) [PMID 16429126].
RPS13 is in a complex with RPS12 (IntAct) [PMID 14681455, 26565899, 26686636, 29155690]; RPS15 (IntAct) [PMID 14681455, 26565899, 26686636, 29155690]; RPS2 (IntAct) [PMID 14681455, 26565899, 26686636, 29155690]; RPS20 (IntAct) [PMID 14681455, 26565899, 26686636, 29155690]; RPS3 (IntAct) [PMID 14681455, 26565899, 26686636, 29155690]; RPS5 (IntAct) [PMID 14681455, 26565899, 26686636, 29155690].